GO0048738 cardiac muscle tissue development
Homo sapiens, miEAA, miRWalk GO mature

microRNAs (41):
- hsa-miR-144-3p
- hsa-miR-19a-3p
- hsa-miR-19b-3p
- hsa-miR-214-3p
- hsa-miR-22-3p
- hsa-miR-217-5p
- hsa-miR-26a-5p
- hsa-mir-106a
- hsa-miR-181b-5p
- hsa-miR-7-5p
- hsa-miR-23a-3p
- hsa-let-7c-5p
- hsa-miR-20a-5p
- hsa-miR-519a-3p
- hsa-miR-93-5p
- hsa-miR-494-3p
- hsa-miR-29b-3p
- hsa-miR-124-3p
- hsa-miR-652-3p
- hsa-miR-106b-5p
- hsa-miR-29a-3p
- hsa-miR-92a-3p
- hsa-miR-107
- hsa-miR-216a-5p
- hsa-miR-335-5p
- hsa-miR-21-5p
- hsa-miR-186-5p
- hsa-miR-744-5p
- hsa-miR-103a-3p
- hsa-miR-671-3p
- hsa-miR-23b-3p
- hsa-miR-18a-5p
- hsa-miR-17-5p
- hsa-miR-519c-3p
- hsa-miR-193b-3p
- hsa-miR-221-3p
- hsa-miR-222-3p
- hsa-mir-106b
- hsa-miR-141-3p
- hsa-miR-519d-3p
- hsa-miR-26b-5p
